# P1.a

Organism: Caenorhabditis elegans
Source: Alliance of Genome Resources curated wild-type expression

descendent cell of P1, anterior

Genes expressed here (4):
- ceh-6 (Homeobox protein ceh-6): (Nematoda Life Stage, immunohistochemistry) PMID:11171402
- cki-1 (Cyclin-dependent kinase inhibitor 1): (Nematoda Life Stage, in situ reporter) PMID:9716524
- nlp-26 (Neuropeptide-Like Protein): (L3 larva Ce, in situ reporter) PMID:32439759; (L2 larva Ce, in situ reporter) PMID:32439759
- ref-2 (Zinc finger transcription factor ref-2): (Nematoda Life Stage, immunohistochemistry) PMID:12091304

Identifier: WBbt:0006877
Parent terms: is a post-embryonic cell
